Organism: Xenopus laevis
Source: Alliance of Genome Resources disease annotations
Evidence codes: IEA electronic annotation

Associated genes (2):
- pomc.L (proopiomelanocortin L homeolog): implicated via orthology, IEA based on POMC (Hsa)
- pomc.S (proopiomelanocortin S homeolog): implicated via orthology, IEA based on POMC (Hsa)

Disease: early-onset obesity, adrenal insufficiency, and red hair
A syndrome that is characterized by early-onset obesity due to severe hyperphagia, pigmentary abnormalities, mainly pale skin and red hair, and secondary hypocortisolism and that has material basis in homozygous or compound heterozygous mutation in the POMC gene on chromosome 2p23.
Identifier: DOID:0051068
Synonyms: OBAIRH; obesity, adrenal insufficiency, and red hair due to POMC deficiency; OBESITY DUE TO PRO-OPIOMELANOCORTIN DEFICIENCY; OBESITY, EARLY-ONSET, WITH ADRENAL INSUFFICIENCY AND RED HAIR; POMC deficiency; POMC-related condition
Parent terms: is a autosomal recessive disease; is a syndrome; is a Adrenal Insufficiency; is a obesity
